Gene set: NIPBL-20720539 (part 2 of 2)
Species: Mus musculus
Database: Enrichr library ESCAPE
Study: PMID:20720539
Set type: gene sets from embryonic stem cell studies: binding targets, perturbation responses, interactions and screen hits
Resource: http://www.maayanlab.net/ESCAPE/

Up-regulated or higher, continued:
Zfp263, Zfp27, Zfp281, Zfp296, Zfp352, Zfp42, Zfp428, Zfp459, Zfp473, Zfp536, Zfp566, Zfp57, Zfp593, Zfp607b, Zfp64, Zfp654, Zfp655, Zfp770, Zfp819, Zfp91, Zfp951, Zfp97, Zfp976, Zfy2, Zfyve28,
Zic2, Zic3, Zic5, Zkscan1, Zmat4, Zmym1, Zmym3, Zmym6, Znrf2, Zp3, Zpr1, Zranb2, Zranb3, Sp2, Zscan4c, Zswim1, Zswim3, Zwilch

Down-regulated or lower (2420):
Myl12b, Tuft1, Slc38a1, Mettl9, Spata1, Ptpra, Chst7, Prdm8, Vstm2b, Loxl2, Smim14, Arhgap24, BC013529, Vtn, Fosl2, Lamc2, Sv2a, Dnajc3, Snx19, Sema3b, Art3, Sh3rf1, Trim12a, Mettl26, Slit3,
Vezf1, Atxn1l, Efna5, Cbfb, Spo11, Tnc, Mtmr6, Ms4a1, Pgls, Txlnb, Rnasel, Dynll2, Ankrd42, Chmp1b, Ms4a4c, Crim1, Dennd2a, Gne, Cdcp1, Dnaja1, Agbl3, Ssh1, Smpd1, Zdhhc20, Slco3a1,
Med25, Pcsk1, Plec, Fbxo25, Arrb1, Dach1, Plcl2, Or4p23, Rorc, Antxr2, Setd7, Lsp1, Ly96, H3f3a, Poglut3, Ajuba, App, Pgk1, Tcf4, Wdr17, Zfp282, Hoxb1, Zfand3, Colec12, Dcaf5,
Ndfip2, Dusp22, Pogk, Bex2, Creb1, Lrrc4, Agap2, Lefty2, Dkkl1, St3gal5, Phkb, Cd44, Dab1, Egr2, Card19, Nhsl1, Sash1, Krt8, Tinagl1, Plac8, Zswim8, Hoxd8, Tmem176b, Cdc42ep1, Art1,
Rpl41, Tmc4, Large1, Fbxl7, Cav2, Eml1, Foxf2, Pwwp3b, Or51h5, Pik3r3, Mybpc3, Pwwp4b, Ifi47, Eogt, Ift43, Ugt2b5, Parp14, Grk4, Id3, Cts8, Crb1, Stau2, Pdlim3, Fkbp14, Tmem260,
Prss8, Gabre, Limd2, Fyb1, Gpc1, Mdfic, Notch2, Or11g25, Actc1, Arhgdib, Nxpe4, Vps36, Nt5c, Ppm1e, C85492, St8sia4, Dtnbp1, Skor1, 2610008E11Rik, LOC620807, Sav1, Sparcl1, Tmem129, Ccdc68, Cd276,
Zfp608, Tes, Cr2, Plekha1, Nr2f2, Zfhx4, Cep19, Ago1, Kctd10, Dip2a, Mnx1, Insig2, Itm2b, Samhd1, Pdlim2, Rras, Smad4, Hip1, BC024997, Bpnt2, Huwe1, Il10rb, Bend7, Erbin, Taok3,
Prkar1a, Rnf103, Irgm2, Nol4l, Ctnnd2, Plppr1, Sct, Rec8, Apobec2, Zfta, Lcor, Dbndd1, Plxdc2, Med13, Nipa1, Rrad, Map7d1, Kynu, Fndc3c1, Rev3l, Alg2, Enox2, Dpysl3, Mylk, Wbp1,
Efnb2, BC068157, Tagln, Lyn, Snx7, Prxl2a, Vamp8, Plxnc1, Sptan1, Nfxl1, Mvb12b, Galnt5, Nae1, Or6c68, Elmo3, Itfg1, Crem, Fstl1, Ripply3, Sp8, Smarce1, Tspan12, Gjb2, Arnt2, Selenop,
Lmbrd1, Ube2j1, Mgrn1, Col4a1, Gkap1, Minpp1, Cpne8, Pkia, Spag16, Gpx3, Zfp329, Man2b2, Depp1, Fras1, Rtn3, Palld, Ube2b, Zfp287, Cldn3, Arl10, Acss1, Fam216a, Bag2, Ttpal, Eid1,
Irf2, Sgms2, Rhob, 2410005O16RIK, Pvr, Krt19, Vsir, H3f3b, Col2a1, Raph1, Cd151, Itgb1, Mbnl3, Phldb1, Mal, Atp8b1, Eef1akmt2, Macroh2a2, Spin2c, Scx, Tapbpl, Smchd1, Pea15a, Dsel, Tnfrsf9,
St7l, Lancl2, Hsd17b11, AI316807, ABP1, Kctd1, Dock7, Zmym5, Cttnbp2, Ripor3, Spsb4, Ing2, Plpp7, Ptn, Nab1, Mmp23, Wipf1, Pstk, Nrbp2, Tmem140, Casd1, Il15, Olfml2a, Rab14, Prnd,
Ptprj, Irx4, Arid1b, Mal2, Klf6, Sec23a, Igfbp5, Nuak1, Dync2i1, Ttc3, Pacs2, Disp1, Man1a2, Ssbp3, Zdhhc21, Bmf, Wdr72, Runx1, Bahd1, Timp3, Arfgef1, CYHR1, Tada1, Slco1a5, Ppt1,
Bmi1, Col8a1, Ppm1h, Pigp, Arhgef28, Efnb1, Zdhhc9, BC013672, 1700001O22Rik, Neil3, Gbp2b, Ifnlr1, Ifit3, Fbln5, Ppp2r2c, Fam219a, Rbms3, Plpp6, Cxcl11, Cd63, Usp47, Anxa4, Cd83, Dmrta2, Lats2,
Adrb2, Ubtd2, 1700010I14Rik, Zfp26, Prnp, Efemp1, Unkl, Ier5, Fcho2, Stbd1, Fndc3b, Oprl1, Igtp, Rnf43, Erbb2, Ankrd12, Pkp2, Smarca2, Col15a1, Cand2, Ugdh, Grip1, Gpx2, Flt1, Pla2g7,
Ptprm, A730055C05RIK, Fhip1a, Atp1a2, Fzd7, Zfp423, Dtx4, Osbpl8, BC005471, H13, Eef1g, Dusp26, Vcl, Frem2, Cast, Heph, P4ha1, Cstpp1, Vstm4, Otx2, Cpne1, Bmpr1a, Zfp560, Fgf8, Etv6,
Pdpn, Wnt10a, Pphln1, Slc9d1, Mlec, Atrnl1, Adgrb3, Msantd4, Etfbkmt, Zhx3, Tmem14a, Zfp945, Rhou, Lrp4, Pcdh19, Ankrd52, Ccl17, Fdx1, Tgfb1i1, Vps29, H2-Q1, Arpc1a, Zfhx3, Zfp12, Dcaf12l2,
Map3k8, LOC544988, Fezf2, Taf9b, Fam162a, Rb1cc1, Mmp14, Casp6, Wnt3, Cgrrf1, St3gal6, Cadps, Npc1, Podn, Spon2, Nts, Spata6, Jpt1, Lzic, Gnas, Sulf1, Cep112, Mfap3, Mpdz, Fbxo30,
Cntnap4, Rtn1, Tmem9, Hp, Hmgn3, Gprasp1, Kctd12b, Ankrd13b, Casp4, Camk2d, Tlr4, Dgkk, Ext2, Radil, Mogs, Kcna1, Rhog, Ndel1, Vamp5, Klk7, Sox21, Tmem128, Hoatz, Marcks, Copz2,
Fcrl2, Heg1, Sdc2, Chsy3, Rgma, Agap1, Tyro3, Usp46, AI317395, Cdh10, Postn, Pimreg, Nmi, Mycl, Acaa2, Cerk, Krt18, Nkx1-2, Rsad2, Psd3, Chst5, AW061290, Twist1, Fzd10, Lzts2,
Cyp4v3, Dennd3, Or51i2, Tap1, Tirap, Hmgb3, Dsc2, Pcdhga7, Fam171a1, Ppp1r17, Cthrc1, C78339, Ebf3, Mapre3, Phyhd1, Erlec1, Amer2, Ccna1, Golim4, Decr1, Selenon, Dkk3, Rigi, Mid2, Myh6, Col12a1,
Klhdc8a, Btd, Csnk1d, Vangl2, Ctla2a, Phf2, BC057170, Bcl9, Tmem106b, Irak2, Masp1, 4933427D14Rik, Smad3, Uckl1, Arid5b, Emilin1, Snx9, Tmem154, Zbtb5, Pik3ip1, Pla2r1, Furin, Tox, Pdgfrb, B4galnt1,
Ctps2, Sytl2, Olfm1, Tead2, Col4a2, Bach2, Ripor1, Nefm, Ptprd, Tram1l1, Lgr4, Tnfrsf1a, Klhl23, Ablim3, AI646023, Hnrnph1, Akt3, Slc35e1, St8sia3, Pdgfrl, Anapc4, Lgals3bp, Kcna5, T, Cntd1,
Myl4, Oxld1, Tcaf1, Tmem53, Ubqln2, Eya4, Fam120b, Rere, Adgrl2, Dmrt2, Arhgap31, Traf6, Lpar6, Pde1a, Enpp3, Zfp286, Tmem9b, Ptpn18, Pde5a, Pcyox1, Trmt9b, Zfp704, Lef1, Magee1, Isl2,
Crb3, Gatad1, Tmc7, Khdrbs3, Mroh8, Skida1, Chrna4, Dkk1, Usp18, Atrn, Prox1, Brsk2, Timp2, Rep15, Glt8d1, Septin8, Etv1, Cnn1, Aph1b, Celf3, Zfp30, Cd36, Col26a1, 9530068E07Rik, Trpc3,
Ablim1, Trim35, Immp1l, Agpat3, Ndp, Isl1, Atp10d, Trim27, Ca4, BC025575, Mgat5, Soat1, Nagk, Tubb2a, Plpp5, Ckap4, Cd248, Bnip3l, Rab36, Nudt11, Tbx18, Rab1b, Sox4, Metrnl, Rhbdl3,
Scg3, Zfp579, Kitl, Sat1, Gas1, Fam171b, Six5, B4galt7, Eya1, Mmp1a, Daam2, Tpcn1, Armcx6, Smad2, Bst1, Fgfrl1, Dtna, Fam131a, Sp100, Setbp1, Cntfr, Ndufab1, Dzip1l, Lpl, Ecscr,
Zmat1, Rnf122, Mpp7, Oas1c, Zdhhc8, Lrrn1, Dnajc10, Tpm1, BC056349, Plat, Spart, Zwint, 2310030G06Rik, Rab11fip5, Aldh1a1, Myo1d, Pcdh18, Sh3pxd2b, Lpar4, AV249152, Cd274, Snx12, Dnajb4, Cd109, Zdhhc2,
Rassf3, Ube2d1, Pja1, Galnt16, Dhx15, Fgfbp1, Ccnd2, Nox4, Ccdc50, Gskip, Anp32a, Hlcs, Mgst1, Cers4, Zranb1, BC005764, Arap3, Pgrmc1, Pxdn, Sort1, Kif1a, Hmg20a, Olfml3, Cask, Cdkl1,
Creg2, Phf20l1, Klhl8, Nop16, Wls, Slc24a3, Scg5, BC038925, Foxa1, Liph, Rapgef2, Ripk4, Cldn23, Patj, Ptx3, Fndc5, Zfp687, Tsc22d3, Fam177a, Tcf25, Prrg2, Prl6a1, Asb3, Sdk1, Fgl1,
Hapln1, Slc35f5, Plch1, Gsk3b, Slc16a13, FUT10, Ankrd6, Ncoa2, Hecw2, Pip4p2, Lrrfip1, Apbb1, Ntf3, Magohb, Rsph3a, Irx3, Rp2, Tcim, Bloc1s5, Frs2, Sec63, Atp7a, Cdc14a, Gulp1, Prtg,
Zfp677, Tgfbr1, Cxcr6, Rgmb, Prickle1, MRG2, Cdh13, Ifi202b, Hmcn1, Creb3, Sp5, Ska2, Zcchc14, Cubn, Fam110c, Cpe, Rflna, Cxadr, Ppl, Ust, Rhobtb1, Col11a1, Amfr, Plekho1, Phip,
Prdx4, Trafd1, Pld1, Sox9, Dnaaf9, Mfap4, Rps6ka3, Hs6st2, Calr4, Ccdc28b, Myom1, Tpbpb, Slc19a3, Ubc, Rdh10, Cldn15, H2-Q7, Hspb2, Srgn, Osmr, Mllt3, Tec, Rsu1, Prkcz, Tut4,
Tox3, Tax1bp3, Frk, Snap91, Sfswap, Nsmaf, Dpagt1, Agl, Klhdc8b, Pcdhb3, Cpne2, Nobox, Helt, Akr1e1, Fut4, Cysltr1, Pax3, Sppl2a, Ahr, Lurap1l, Exoc3l4, Or14c41, Emsy, Psmb10, Twsg1,
Tnfaip3, Camsap2, Shh, Klc3, Stil, Zfp799, A830018L16Rik, Alx1, Slc6a4, BC057893, Cd99l2, Psen1, Lrrn4, Igf2r, Slc9a6, Kank1, Tank, Chgb, Plekhg3, Timm21, Pdk4, BC049816, Mgp, Cxcl12, Klc1,
Zfp319, Fggy, Fabp7, Cdkn2a, Plce1, Arhgap18, Sh3bgr, Map4k5, Cop1, Fbxw11, Chd6, Clic1, Slc16a4, Carhsp1, Ralgapa1, Tmed4, Ctsw, Ptbp2, Ackr4, Myh10, Rbp1, Dmrtc1a, Pcdha9, Pknox2, Akap6,
Igf2bp3, Armh4, Nt5dc2, Ube2e3, Adamts7, Zscan30, Gnb1, Nexn, Arpc2, Hacd1, Treml4, Ltbr, Sufu, Sparc, Pafah1b3, Plscr3, Cys1, Mas1, Or2y14, Frzb, Mettl6, Anxa3, Slc35d2, Ptpmt1, Arid4b,
Efhd2, Opn3, Tspyl1, Gdf11, Glis2, Maml1, Fbxw4, Axl, Tdrd7, Tceal8, Rgl1, Sgip1, Rhobtb3, Krt15, Inava, Cacna1g, Tnfsf13b, Izumo4, Dock4, Psip1, Hes5, Foxj1, Mest, Pex2, Serinc2,
Slc39a8, Arl6ip5, Zfp386, Psme1, Rassf9, Col25a1, Dyrk1b, Tmem35a, Isg20, Slc35d1, Zfp9, Jun, Cntnap2, Tdrd3, Stat5b, Zdhhc15, Trim69, Lpp, Ccny, Ramac, Rabgap1l, Serpine2, Myh7, Gng10, Gprin1,
Kremen1, Sgsm1, Magi2, 5830427D03RIK, Tnnt1, Lamp2, Lmo4, Gpx8, Tnnt2, Prom1, Vti1a, Lyrm2, Gdpd2, Slc13a4, Fbxo32, Lsr, Csnk1g1, Pygl, Nt5m, Slc2a4, Ccn2, Mapk12, Lims2, Cer1, Cyp2j9,
Srgap2, Lgi4, Rap2a, Ctdspl, Cfap68, Zmynd8, Sema6a, Arhgap10, Cxcl10, Slc66a3, Popdc1, Lrrk1, Cflar, Zbtb20, Chst14, Tulp4, Kcne5, Arhgef40, Rnf130, Slc22a23, Klk6, Rhoq, Slc6a2, Slc16a3, Ttc23,
Zc3h7b, Vnn1, Dock8, ODZ3, Dnase1l1, Gria4, Ldoc1, Zfp467, Wtip, Gng12, Sox17, Klhl42, Ednra, Spice1, Ppp1r14a, H2-Q2, Cyp2j6, Podxl, Nbea, Trim56, Dnajc12, Cadm3, DYNLT1, Plekha5, Cdk17,
Isg15, Acot2, Gpc3, Vim, Shd, Adck2, Scrn1, Irak4, Akap9, Psmb9, Itgb3, Adcy6, Eda2r, Tbx15, Phf14, Rbms1, Pax6, Pdgfd, Itgb8, Parva, Tceal1, Elk3, Magea9, Strn, Endod1,
Chst15, DLGH3, Inka2, Gmfb, Epb41l5, Agrn, Nphp3, Asb13, Senp6, Dync1li1, Plekha2, Igsf11, Ammecr1l, Scara3, Pcdh12, Commd1, Thoc7, Kcnj5, Fas, Cpped1, Rnf139, Sytl5, Cttnbp2nl, Rtl8b, Hsdl2,
C2cd2, Tram1, Casp8, Cdo1, Gsap, Or4k6, Flrt3, Chd3, Nr2f6, Faf2, Dap, Cd24a, Zfp503, Ptpn14, Plscr1, Sel1l3, Fhl2, Pik3c2a, Cbx2, Cdc50a, St7, Sgcb, Uggt2, Snap29, Hoxc5,
Mmd, Kcnmb4, Cibar1, Tmed3, Sobp, Top2b, Prkra, Rax, Zfp647, Stx2, Cldn12, Rprm, Fscn1, Ctsh, Vhl, Ephb6, Cavin1, Col1a1, Smurf1, Lman2l, Baz2b, Ermap, Dcun1d1, Stxbp4, Uba7, Cpz,
Celf2, Cldn7, Sec62, Cdkn2b, Hyal2, AW555464, Serf1, Unc5b, Fam135a, Wdfy3, Samd10, Tmem144, Vgll4, Rcbtb2, Acp2, Thap2, Pnrc1, Armcx3, Grcc10, AI173486, Ttc12, Slc25a24, Rab13, Speg, Paip1,
St6gal1, Ebf2, Flii, Btg2, Cpd, Zfp521, Or11i1, Sgce, Cldn8, Cxcl1, Sh3rf2, Mkx, Cldn1, Zfp326, Ptpn13, Dcx, Saraf, Chrdl2, Ank3, Pamr1, Or6n2, Zbp1, Tmem132a, Fkbp9, Trp53inp1,
Chml, Selenow, Irx5, Trpc4ap, Angptl2, Irx1, Crip1, Chdh, Trnp1, Cd200, Senp7, Akr1c14, Creb3l2, Cx3cl1, PB1, Pdlim7, Fbn1, Rnf141, Cldn4, BC050078, Katnip, Nhlrc3, Cd47, Nptn, Rtp4,
Trim21, Sh3bgrl, Fgf5, Edil3, Ctnnb1, Tspyl4, Cpne3, Tmem43, Dbx1, Osbpl9, Pakap, Ube2h, Ppp3cc, Stx7, Aig1, B3gnt5, Usp25, Ifngr1, Map3k5, Hgsnat, 9530091C08Rik, Gal3st1, Rap1b, Hmga2, Sptlc3,
Dipk1a, Cacnb3, Slc28a2, Serpinb9g, Tspan6, Ypel4, Lix1, Prl2b1, Apool, Spin4, LOC666048, Itga11, Numb, Srek1ip1, Mtarc1, Obsl1, Kif1b, Gpc6, Rcn2, Tuba1c, Dcn, Kidins220, Tgfb3, Rab19, Dock11,
Cd40, Tgtp2, Cd82, Kat2b, Tenm4, Ucma, Evl, Rab11b, Mfhas1, Lhx5, Stk39, Abtb2, Npr2, Kansl1l, Maob, Rtl5, Trio, Smarca1, Pdzk1ip1, Gnpda2, Ptgs2, Bad, Klhdc2, Tuba1a, MRGPRA2,
Tubb5, Mgat4b, Aldh5a1, Cacna1f, Bmp2, Adgrg1, Klhl18, Cntln, Zfp90, Dync2h1, Mogat2, Mcam, Svbp, Art5, Elovl1, Rgn, Abhd8, Sccpdh, Fgf13, H2-D1, Dipk1c, Ppp2r2b, Csrp1, Epm2aip1, Zfp334,
Retreg1, Ppp1r3d, Gprc5c, Slain1, Mtch1, Slitrk5, Efna1, Btbd1, Tmem100, Adrb1, AW125753, Ifnar2, Pak3, Clic5, Ppp1r3c, BC039093, Adcy7, Tlr5, Slc67a1, Zfp758, Egflam, Srr, Ebf4, Epb41l3, B4galt4,
Tshz3, Dhrs9, Ogn, Phactr2, BC027072, Krt7, Igbp1, Rab8b, Rnd3, Cplx2, Fzd6, Ttc8, Kazald1, Amot, Aldh1a7, Plcxd1, Kpna4, Nebl, Gpm6a, Bmpr2, Laptm4a, Col4a5, Abca3, Foxp2, Lrp2,
Khdc1a, Tnnt3, Ank, Kazn, Rnf11, Grem2, Fam114a1, Pfn2, SPIN, Ak3, Sertad4, Slc30a7, Irs1, Pdgfra, Glrx, St3gal1, Ppp1r3a, Srrm4, Ro60, Or7a39, Maged2, Marchf8, Igf1, Mef2a, Robo2,
Mafb, Bnc1, Samd14, Il1b, Trim55, Casp12, Ptpn11, Il2rb, Ssr3, Col4a6, Ccdc82, Pde4dip, Lrrk2, Trip4, Sfxn3, Cacna1c, BC026432, Eno3, Cilk1, Tnfaip6, Adamts6, Cdkn1a, Arl4c, Epha7, Ctdsp1,
Gbp6, Cyp4f16, Pof1b, Zmynd11, Nkapl, Trp53i11, Tmem47, Cr1l, Trabd, Plekhg2, Lipa, Chst11, Svop, Sall3, Rnf180, Mindy2, Ifngr2, Slc35f1, Synj2, Slc44a3, Tmem88, Trib2, Rab15, Arhgef6, Letm2,
Jph2, Snx33, H2-T23, Atxn7l3b, Oscp1, Shisa4, Nek9, Prr5l, Il17rc, Trpc1, Prkar1b, Smpx, Brdt, Or2y13, Bcorl1, Dlx5, Trpm6, Rnf14, Sfxn4, Tfpi, Msx3, Gabarapl1, Lrrc1, Cnpy4, Rgs17,
Lin28b, Stra6l, Cadps2, Slc2a13, Bcl7a, Fam181b, Entpd3, Rhot2, Pitx2, Tcf12, Anxa5, Vps37d, Hamp2, Chrm1, Esrp2, Rala, Paqr4, BC043098, Sbsn, Zfp750, Sri, Arhgap6, Col5a2, Txndc15, H1f10,
Plgrkt, Eny2, Cdc50b, Psmb8, Spint1, Acvr1b, Pxdc1, Mfsd6, Fundc1, Jpt2, Egr3, Megf9, Msrb3, Prune1, Zhx1, Fam3c, Ccn4, Usp3, Ptpn9, Nrip1, 1700025G04Rik, Tmem229a, Plagl1, Zfp449, 6030458C11Rik,
Sbspon, Adgrv1, Hyi, Sall2, Extl2, Zfr, Cmtm3, Sftpd, Bahcc1, Cd244a, Pcdh8, Tshz1, Nnat, Rpgr, Golm1, Sdcbp, Syt13, Foxb1, Marveld2, Mrc2, Pde7a, Csf2, Plxnb1, Nsd2, Arf3,
Pbx1, Rtn4, Snn, Stxbp5, Cpeb2, Cdh11, PUNC, Clstn2, Tspan14, BC016579, Ago4, Socs1, Naglu, Tcta, Irx2, Lum, Ulk2, AI451617, Emilin2, Ikbip, Clcn5, Atl1, Pbx2, Sox6, Scn3b,
Nhlh1, Dbnl, Pcmt1, Tpm4, Megf10, Yaf2, Acvr1, Tph1, Prmt2, Cenpf, Bin1, Jam3, Rarb, Pdzrn3, Tmprss2, Tmem38a, Myh8, Jag1, AB182283, Slc28a3, Cst3, H1f3, Mmp2, Pcbd1, S100a10,
Clip1, Ptpn21, Sh3glb1, Ccng2, Fahd2a, LHFP, Elovl7, Trim30a, Itm2c, Orai3, Ctso, Alg9, Chmp2b, Plscr2, Greb1, Dab2, Parp8, Rhoj, Rfx3, Id4, AW049604, Lclat1, Tmem42, Slc40a1, AU041783,
Fads2b, Ilk, Myh9, Dio3, Zmym2, Auts2, 2510009E07Rik, Maged1, Tesk1, Lrig2, Zbtb34, Cbx8, Rab11fip1, Stox2, Bcl7c, Gbe1, Sec11a, Itm2a, Fam13a, Mthfsd, Ctnna2, Fbxo7, Dram2, Nr2c1, L3mbtl3,
Tmem130, Acta2, Mapkapk2, Rpl23, Dydc2, Arsb, BC035537, Snai2, Eif1b, Lypla2, Edem3, Sdc3, Cmtm4, Itgb3bp, Astn1, Siae, Acta1, Cp, Pappa, Hipk3, Tcn2, Hdac7, Ano10, Ltbp1, B2m,
Clic6, Dync1i2, Tm9sf3, Tmed2, Prkd2, Pkd2, Ankrd33b, Tmem123, Pcsk2, Lgr5, Upk1b, Idnk, Romo1, H2-K1, Gosr2, Zfp451, Rufy3, Ppbp, Ncoa6, Aif1l, Man2a1, Egfr, Gpi1, Spats2l, Csdc2, Ube2q2,
Chmp1b2, Lcp1, Nr6a1, Ccdc158, Lrig3, Mospd1, Dnajb1, Rnpepl1, Tgfbr2, Actg2, Tssk4, Micu2, Axin2, C1ra, Lpgat1, Chsy1, Clcn4, Satb1, Srp14, Rad51d, Phlda3, Fzd2, Or9s14, Arhgap8, Tmub1,
Nfia, Lox, Sqor, Onecut2, LOC634650, Rfxap, Fgg, Smo, Wdr6, Mansc1, Fxn, Dpysl2, Atxn1, Irgm1, B630019K06Rik, Lxn, Apbb1ip, Slc25a21, Irgq, Serpinb7, Steap2, Rtl8c, Shtn1, Il18, Ifi27,
Nrk, Gnaq, B3galnt1, Cadm1, Pde3b, Cdip1, Elf5, Plagl2, Ctxn1, Dis3l2, Usf3, Sidt2, Gria3, Trim54, Ddr1, Ldha, Pde4b, Zfp37, Reep5, Rgs4, Rhox4e, Or5w20, Ssbp2, Hcfc1r1, Irs4,
Cap2, Gpr146, Cdh2, Rln1, Surf4, Gm10413, Tspan9, Obi1, Mrpl23, Foxj2, Foxa2, Rarres2, Cyp20a1, Nfil3, Gpr137b, Kctd15, Myh11, Ktn1, X83328, Snx4, Tpm2, Tmem127, Spink8, Cpt1b, Zfp185,
Alcam, Comt, Tia1, Myl6, H2-T22, Nsmf, Arhgap27, Capn6, Hnrnpll, Phc2, Pbxip1, Gphn, Hunk, Rab40b, Mmp25, Slc2a1, Fbxw17, Stag2, Creb5, Adamts1, Gng11, Sft2d2, Sun2, Iqcb1, Nisch,
Ptgr3, Opn1mw, Carmil1, Fuca2, Nsg1, Tbpl1, Stag1, Gas2l1, Purg, Tmem168, Cavin3, Gbp2, Arhgef16, Tsn, Lhfpl4, Gprc5a, Iba57, Gyg1, Adcy2, Abracl, Tnfaip8, Creb3l4, BC005537, Zfp811, Pdzph1,
Eva1b, Mboat2, Pofut4, Adam32, Tmem98, Flna, Ogfr, Rgs2, Rassf6, Borcs6, Sspn, Cd59a, Tal2, Stambp, Egr4, Tspyl5, Rasgrp3, Lcn5, Fabp4, Cetn4, Ptprf, Ift25, Pbx3, Rai1, Pcnx1,
Ldaf1, Nme3, Trim12c, Bex3, Fam107b, Ip6k2, Fads3, Rab32, Cdk14, Cma1, Zscan21, Sdf2, Npepl1, Hs3st1, Slc4a2, Fat4, Ifit2, Sema3a, Zbtb12, Lztr1, Gli3, Ypel1, Calcrl, Cxxc4, Atat1,
Csf1r, Myd88, P3h4, Igsf1, H2-T10, Map1lc3b, BC018371, Akt1, Pdzd2, Uhrf2, Smpdl3a, Tm7sf2, Asb4, Ncald, Prkd3, Dzip1, Hrc, Dbn1, Htra3, Rin2, AI314180, Ca13, Cert1, Tspan3, Ifit1,
Bhlhe23, Hspa4l, Zfp358, Tmem176a, Zfp113, Serpinb12, Manea, Aspm, Gamt, Ube2e1, Zfp46, Orai2, AK220484, Sema3e, Gnai2, Col5a1, Gpm6b, Dynlt3, Diaph2, Slco2b1, Dync1li2, Fign, D830030K20Rik, Dennd5b, Reck,
Chp1, Hsd17b2, Ntng1, Thbs3, AW146242, Fkrp, Magi3, Eps8l1, Smad1, Nectin1, Tmem178, Ifih1, Chmp4b, Gja1, Nr2f1, Tpbpa, Stxbp6, Emb, Serpinh1, Cmpk2, Foxd4, Ids, Arg1, Prss23, Fgf10,
Dmbx1, Ube2r2, Fam89a, Dennd2d, Gbp8, Ramp2, Nck2, Cyp1a1, Nrarp, Fhl1, Efemp2, Kcna7, Trim68, Stat1, Synpo2l, Ttc9, Mmp15, Gjb6, Slc30a4, Phactr1, Hp1bp3, Ttc39a, Rraga, Wnt6, Cmtm8,
Matcap1, Wdr19, Atg4c, Sfrp2, Msx2, Chpf2, Tnfrsf19, Mat1a, Adgrg3, Cyp4f15, Fibin, Tceal9, Laptm4b, Tacstd2, Kera, Pkd2l1, Jak2, Arhgef17, Dexi, Dhrs7, Has2, Arl6ip4, Ca3, Btbd17, Zswim5,
Sypl1, Ebag9, Cnn2, Fgfbp3, Ppp1r9a, Synpo, Scand1, Lrig1, Col3a1, Rbbp7, Nudt10, Msl1, Zfp672, Rab11a, Fermt1, Mecom, Cbarp, Pgap4, Zic1, Afap1, Slc25a30, H2bc27, Lrrc58, Gramd2b, Gbp4,
Bcar3, Gnai3, Tpbg, Mims2, Kcnip3, Tmem37, Arpp21, Adamts4, Nab2, Stmn4, Eif4e3, Rnf170, Ntn1, Fzd3, Fzd1, Krt12, Rbbp6, Klhl26, Cald1, Tap2, Gopc, Flnc, Zfp644, Cyp2j13, Pla2g4a,
Hoxb2, Ccar1, Pld2, Pkib, Rnf215, Hivep2, Mmp16, Cdh20, Foxc1, Pes1, Zfp202, Plbd1, Cfap300, Tmtc4, Arhgef12, Ranbp6, BC037703, Tapbp, 4930555G01Rik, Fam174a, Cdh6, Ccdc80, Gabpb1, Wwc2, Syne2,
Commd3, Ndst2, Arsj, Moxd1, Iqce, Trp63, Spata24, Lrp12, Tusc3, Erbb3, Prkg1, Ywhaz, Mbp, Eaf2, Ing4, Vezt, Ecm1, Pros1, Adamdec1, Peli2, Hdac9, Cers2, Zbtb4, 9930012K11Rik, Ndst1,
Ccnj, Plin2, Blcap, Rit1, Frat1, Mx2, Vasn, Miso1, Slc16a2, Id1, Dnah5, Anxa2, Hebp2, Bend5, Serinc5, Sowahb, Purb, Gsn, Nfatc4, Farp1, Acsl3, Abhd2, Sp6, Cldn6, Scel,
Nfe2l3, 5031439G07Rik, Cotl1, Rhpn2, Stx6, Zfp41, Zfp606, Sema3f, Morc4, Serinc1, Sorbs2, Gns, Zeb2, Plekhb2, Fxyd1, Ttyh3, Gpat4, Slc2a12, LOC622665, Zdhhc1, Cstb, Commd7, Katnal2, Cda, Ankrd44,
Prss12, Itgav, Osbpl5, Dusp10, Zfp11, Tmem117, Glipr1, Zfp318, Fhit, Pde6d, Mycbpap, Fbxw8, Zdhhc17, Or5h19, Ppp1r16b, Zfp60, Casp2, Unc13b, Cnrip1, Serpinb9, Egln1, Nedd9, Tmem131, Trim16, Or56b2,
Pde10a, Cdkn1b, Nenf, Aida, Pctp, Cmbl, Vav3, Bcl2, Clip2, Il1rl2, Rsrc1, Bphl, Cetn3, Cstad, Vwa5a, Onecut1, Ocln, Asah2, Vamp4, Itgb6, Zfp324, Notch3, Mdk, Loxl1, Col1a2,
MRG1, Rhod, Rnase4, AI661453, Mnat1, Boc, Pofut2, LOC544922, Rnf144b, Rab31, Smim48, Rab37, Ms4a4d, Pcdh7, Pds5b, Hmgcll1, AW146020, Accs, AW547186, Sema6d, Sptbn1, Fli1, Ankrd1, Lrfn3, Ets1,
BC060632, Mamdc2, Thsd4, BC017158, Atraid, Hdgfl3, Exd1, Lpar3, Mxd4, Ophn1, Nsg2, Bmpr1b, Ly6h, Nrep, Prkce, Septin4, Cfap299, Adamts19, Unc45b, Esm1, Hipk2, Col8a2, Col16a1, Sesn3, Ankrd2,
Bmp7, Tm6sf1, Lysmd2, Casp7, Gdf6, Scyl2, Epdr1, Bloc1s1, Tnnc1, Dnajc28, Emp2, Pigc, Arl2bp, Cldn34c1, Ahi1, Myo5b, Rab7b, Ugt2b34, Prkd1, Zfp469, Rbm18, Ca14, Spred3, Rxra, Esrp1,
Gpsm1, Dnah11, Nxf3, Parp9, Hnrnpa1, Plk2, Pcdha6, Cryab, Tor1aip2, Ropn1l, Ccnjl, Cdh5, Asph, Cyp1b1, Wfikkn1, Myl1, Mapk10, Sfxn1, F2r, Sox11, Nostrin, Cpq, Serpinb8, Crabp1, Snrk,
Slc2a3, Usp6nl, Irf1, Pja2, Glcci1, Armcx2, Anxa1, Dnaja4, Nap1l5, Ift81, Ddah2, Dppa1, Nfkbie, Prph, Meis1, Rubcn, Tcf7l2, Cnr1, Syn2, Cachd1, Sostdc1, Tspan10, Kif21a, Unc93a, Tlcd3a,
Upk3a, Six1, Ifi35, Zcchc18, Crls1, AIM1, Cntn1, Mfap2, Rhbdf1, Myl3, Plac1, Wnk2, Lhfpl2, Wnt10b, Nkd1, Rims2, Limd1, Mcfd2, Rcn1, Ikbkg, Neo1, Mxra8, Crabp2, Vit, Oasl2,
Rab2a, Erap1, Thpo, Rbmx, Ccng1, Lypd6b, Tnni2, Gal3st4, Nppa, Cacfd1, Bmp4, Marchf9, Dpp8, Rasl11b, Lmod1, Tmcc3, Trp53inp2, Specc1, Srf, Zc2hc1a, Rragd, Cilp2, Fscn3, S100a11, Mcoln3,
Krt20, Dmap1, Zkscan3, Iigp1, Papss1, Agbl2, Zfp629, Gja5, Ddit4, Gjc1, Igf1r, Krt13, Bmp1, Klhl30, Cldn13, Slc9a7, Cldn2
